# increased splenocyte apoptosis

Organism: Mus musculus (genes given as human orthologs)
Source: Harmonizome dataset MPO Gene-Phenotype Associations
Set type: phenotype
Association: gene-phenotype associations from phenotyping studies of knockout mice
Measurement: association by various assays depending on phenotype

increase in the number of spleen cells undergoing programmed cell death (Mammalian Phenotype Ontology, MP_0009322)

Genes (10):
BRAF ETS1 NFKB2 POLB NFE2L2 WT1 BCL2 USP4 TLX1 SLC40A1

Link: http://www.informatics.jax.org/searches/Phat.cgi?id=MP:0009322
